Organism: Homo sapiens
Source: Enrichr library DisGeNET
Set type: genes associated with a disease
Resource: https://www.disgenet.org

Genes (13):
CBS, CRP, DECR1, F2, LOC102724560, LPA, MTHFR, MTRR, SERPINB2, SERPINE1, SPINT1, ST14, TTR

Set: Homocysteinemia
